GO0045178 basal part of cell
Homo sapiens, miEAA, miRWalk GO mature

microRNAs (14):
- hsa-miR-21-5p
- hsa-miR-335-5p
- hsa-miR-1307-3p
- hsa-miR-122-5p
- hsa-miR-423-3p
- hsa-miR-484
- hsa-miR-1-3p
- hsa-miR-16-5p
- hsa-miR-374b-5p
- hsa-miR-24-3p
- hsa-miR-30a-5p
- hsa-let-7d-5p
- hsa-miR-103a-3p
- hsa-miR-218-5p
